FAM-TRASTUZUMAB DERUXTECAN-NXKI
Homo sapiens, DGIdb

Targets (4):
- ERBB2 (erb-b2 receptor tyrosine kinase 2): binder; CIViC, ChEMBL, FDA, PharmGKB
- TOP1 (DNA topoisomerase I): inhibitor; ChEMBL
- ESR2 (estrogen receptor 2): PharmGKB
- ESR1 (estrogen receptor 1): PharmGKB
